Transcription factor: PHF8 (PHD finger protein 8) (part 4 of 4)
Species: Homo sapiens
Database: TFLink, small- and large-scale evidence

Targets, continued:
SLC25A29, SLC25A3, SLC25A30, SLC25A32, SLC25A33, SLC25A35, SLC25A36, SLC25A37, SLC25A38, SLC25A39, SLC25A4, SLC25A40, SLC25A42, SLC25A43, SLC25A44, SLC25A45, SLC25A46, SLC25A5, SLC25A51, SLC25A53, SLC25A6, SLC26A11, SLC26A2, SLC26A4, SLC26A6,
SLC27A1, SLC27A2, SLC27A3, SLC27A4, SLC27A5, SLC27A6, SLC29A1, SLC29A2, SLC29A3, SLC29A4, SLC2A1, SLC2A10, SLC2A11, SLC2A13, SLC2A14, SLC2A3, SLC2A4, SLC2A4RG, SLC2A5, SLC2A6, SLC2A8, SLC2A9, SLC30A1, SLC30A10, SLC30A2,
SLC30A3, SLC30A4, SLC30A5, SLC30A6, SLC30A7, SLC30A9, SLC31A1, SLC31A2, SLC33A1, SLC33A2, SLC34A2, SLC35A1, SLC35A2, SLC35A3, SLC35A4, SLC35A5, SLC35B1, SLC35B2, SLC35B3, SLC35B4, SLC35C1, SLC35D1, SLC35D2, SLC35D3, SLC35D4,
SLC35E1, SLC35E2A, SLC35E2B, SLC35E3, SLC35E4, SLC35F1, SLC35F2, SLC35F3, SLC35F5, SLC35F6, SLC35G1, SLC35H1, SLC36A1, SLC36A4, SLC37A1, SLC37A2, SLC37A3, SLC38A1, SLC38A10, SLC38A12, SLC38A2, SLC38A5, SLC38A6, SLC38A7, SLC38A9,
SLC39A1, SLC39A10, SLC39A11, SLC39A13, SLC39A14, SLC39A3, SLC39A4, SLC39A6, SLC39A7, SLC39A8, SLC39A9, SLC3A2, SLC40A1, SLC41A1, SLC41A2, SLC41A3, SLC43A1, SLC43A2, SLC43A3, SLC44A1, SLC44A2, SLC44A3, SLC45A3, SLC45A4, SLC46A1,
SLC46A3, SLC47A1, SLC48A1, SLC49A3, SLC49A4, SLC4A10, SLC4A11, SLC4A1AP, SLC4A2, SLC4A3, SLC4A4, SLC4A7, SLC4A8, SLC50A1, SLC52A2, SLC52A3, SLC5A2, SLC5A3, SLC5A6, SLC60A1, SLC60A2, SLC61A1, SLC66A1, SLC66A1LP, SLC66A2,
SLC66A3, SLC67A1, SLC67A2, SLC68A1, SLC6A1, SLC6A11, SLC6A12, SLC6A15, SLC6A17, SLC6A2, SLC6A3, SLC6A6, SLC6A8, SLC6A9, SLC71A1, SLC71A2, SLC71A3P, SLC75A1, SLC7A1, SLC7A10, SLC7A11, SLC7A14, SLC7A2, SLC7A3, SLC7A4,
SLC7A5, SLC7A6, SLC7A6OS, SLC7A7, SLC7A8, SLC8A1, SLC8A2, SLC8B1, SLC9A1, SLC9A2, SLC9A5, SLC9A6, SLC9A7, SLC9A8, SLC9B1, SLC9B2, SLC9D1, SLCO1A2, SLCO2B1, SLCO3A1, SLCO4A1, SLCO4C1, SLF1, SLF2, SLFN12,
SLFN13, SLFN5, SLIRP, SLIRP-OT1, SLIT1, SLIT2, SLITRK2, SLITRK3, SLITRK4, SLITRK5, SLK, SLMAP, SLTM, SLU7, SLX4, SLX4IP, SLX9, SMAD1, SMAD2, SMAD3, SMAD4, SMAD5, SMAD6, SMAD7, SMAGP,
SMAP1, SMAP2, SMARCA1, SMARCA2, SMARCA4, SMARCA5, SMARCAD1, SMARCAL1, SMARCB1, SMARCC1, SMARCC2, SMARCD1, SMARCD2, SMARCD3, SMARCE1, SMC1A, SMC1B, SMC2, SMC3, SMC4, SMC5, SMC6, SMCHD1, SMCO2, SMCO4,
SMCR8, SMDT1, SMG1, SMG5, SMG6, SMG7, SMG8, SMG9, SMIM1, SMIM10, SMIM10L1, SMIM10L2A, SMIM10L2B, SMIM12, SMIM13, SMIM14, SMIM15, SMIM19, SMIM20, SMIM24, SMIM26, SMIM29, SMIM30, SMIM43, SMIM7,
SMIM8, SMKR1, SMN1, SMNDC1, SMO, SMOC1, SMOX, SMPD1, SMPD2, SMPD3, SMPD4, SMPDL3A, SMPDL3B, SMS, SMTN, SMTNL2, SMU1, SMUG1, SMURF1, SMURF2, SMYD2, SMYD3, SMYD4, SMYD5, SNAI1,
SNAI2, SNAI3, SNAP23, SNAP25, SNAP29, SNAP47, SNAP91, SNAPC1, SNAPC2, SNAPC3, SNAPC4, SNAPC5, SNAPIN, SNCA, SNCG, SND1, SNED1, SNF8, SNIP1, SNN, SNORC, SNPH, SNRK, SNRNP200, SNRNP25,
SNRNP27, SNRNP35, SNRNP40, SNRNP48, SNRNP70, SNRPA, SNRPA1, SNRPB, SNRPB2, SNRPC, SNRPD1, SNRPD2, SNRPD3, SNRPE, SNRPF, SNRPG, SNRPN, SNTA1, SNTB1, SNTB2, SNTG1, SNTG2, SNU13, SNUPN, SNURF,
SNW1, SNX1, SNX10, SNX11, SNX12, SNX13, SNX14, SNX15, SNX16, SNX17, SNX18, SNX19, SNX2, SNX21, SNX22, SNX24, SNX25, SNX27, SNX29, SNX3, SNX30, SNX32, SNX33, SNX4, SNX5,
SNX6, SNX7, SNX8, SNX9, SOAT1, SOBP, SOCS1, SOCS2, SOCS3, SOCS4, SOCS5, SOCS6, SOCS7, SOD1, SOD2, SOHLH2, SON, SORBS1, SORBS3, SORCS1, SORCS3, SORD, SORL1, SORT1, SOS1,
SOS2, SOSTDC1, SOWAHB, SOWAHC, SOWAHD, SOX11, SOX12, SOX13, SOX18, SOX2, SOX21, SOX30, SOX5, SOX6, SOX7, SOX8, SP1, SP100, SP110, SP140L, SP2, SP3, SP4, SP5, SP6,
SP7, SP8, SP9, SPA17, SPACA5, SPACA6, SPACA9, SPAG1, SPAG16, SPAG17, SPAG4, SPAG5, SPAG6, SPAG7, SPAG9, SPART, SPAST, SPATA1, SPATA13, SPATA17, SPATA18, SPATA2, SPATA20, SPATA24, SPATA2L,
SPATA33, SPATA4, SPATA6, SPATA6L, SPATA7, SPATC1L, SPATS2, SPATS2L, SPC24, SPC25, SPCS1, SPCS2, SPCS3, SPDL1, SPDYA, SPDYC, SPECC1, SPECC1L, SPEF2, SPEG, SPEN, SPESP1, SPG11, SPG21, SPG7,
SPHK1, SPHK2, SPI1, SPICE1, SPIDR, SPIN1, SPIN2A, SPIN2B, SPIN3, SPIN4, SPINDOC, SPINK4, SPINK9, SPINT1, SPINT2, SPIRE1, SPIRE2, SPMAP2L, SPMIP4, SPMIP5, SPMIP6, SPMIP8, SPN, SPNS1, SPNS2,
SPO11, SPOCD1, SPOCK1, SPOCK3, SPON2, SPOP, SPOPL, SPOUT1, SPPL2A, SPPL2B, SPPL3, SPR, SPRED1, SPRED2, SPRED3, SPRING, SPRTN, SPRY1, SPRY2, SPRY3, SPRY4, SPRYD3, SPRYD4, SPRYD7, SPSB1,
SPSB2, SPSB3, SPSB4, SPTA1, SPTAN1, SPTB, SPTBN1, SPTBN4, SPTLC1, SPTLC2, SPTSSA, SPTSSB, SPTY2D1, SPX, SQLE, SQOR, SQSTM1, SRA1, SRBD1, SRC, SRCAP, SRCIN1, SRD5A1, SRD5A3, SREBF1,
SREBF2, SREK1, SREK1IP1, SRF, SRFBP1, SRGAP1, SRGAP2, SRGAP2C, SRGAP3, SRGN, SRI, SRM, SRP14, SRP19, SRP54, SRP68, SRP72, SRP9, SRPK1, SRPK2, SRPRA, SRPRB, SRR, SRRD, SRRM1,
SRRM2, SRRM3, SRRM4, SRRM5, SRRT, SRSF1, SRSF10, SRSF11, SRSF2, SRSF3, SRSF4, SRSF5, SRSF6, SRSF7, SRSF8, SRSF9, SRXN1, SS18, SS18L1, SS18L2, SSB, SSBP1, SSBP2, SSBP3, SSBP4,
SSC4D, SSH1, SSH2, SSH3, SSNA1, SSPN, SSR1, SSR2, SSR3, SSR4, SSRP1, SSTR2, SSU72, SSX2IP, ST13, ST14, ST20, ST3GAL1, ST3GAL2, ST3GAL3, ST3GAL4, ST3GAL5, ST3GAL6, ST6GAL1, ST6GAL2,
ST6GALNAC1, ST6GALNAC3, ST6GALNAC4, ST6GALNAC5, ST6GALNAC6, ST7, ST7L, ST8SIA1, ST8SIA2, ST8SIA4, ST8SIA5, ST8SIA6, STAB1, STAC, STAC3, STAG1, STAG2, STAG3, STAM, STAM2, STAMBP, STAP2, STAR, STARD10, STARD3,
STARD3NL, STARD4, STARD5, STARD6, STARD7, STARD8, STARD9, STAT1, STAT2, STAT3, STAT4, STAT5A, STAT5B, STAT6, STAU1, STAU2, STBD1, STC1, STC2, STEAP1, STEAP1B, STEAP2, STEAP3, STEEP1, STIL,
STIM1, STIM2, STIMATE, STIMATE-MUSTN1, STING1, STIP1, STK10, STK11, STK11IP, STK16, STK17B, STK24, STK25, STK26, STK3, STK31, STK32A, STK32C, STK33, STK35, STK36, STK38, STK38L, STK4, STK40,
STKLD1, STMN1, STMN3, STMND1, STMP1, STN1, STOM, STOML1, STOML2, STON1, STON2, STOX1, STOX2, STPG1, STPG2, STRA6, STRADA, STRADB, STRAP, STRBP, STRIP1, STRIP2, STRN, STRN3, STRN4,
STT3A, STT3B, STUB1, STX10, STX11, STX12, STX16, STX16-NPEPL1, STX17, STX18, STX1A, STX1B, STX2, STX3, STX4, STX5, STX6, STX7, STX8, STXBP1, STXBP2, STXBP3, STXBP4, STXBP5, STXBP5L,
STXBP6, STYX, STYXL1, SUB1, SUCLA2, SUCLG1, SUCLG2, SUCO, SUDS3, SUFU, SUGCT, SUGP1, SUGP2, SUGT1, SULF2, SULT1A1, SULT1A2, SULT1C2, SULT1C4, SULT2B1, SULT4A1, SULT6B1, SUMF1, SUMF2, SUMO1,
SUMO2, SUMO3, SUN1, SUN2, SUOX, SUPT16H, SUPT20H, SUPT3H, SUPT4H1, SUPT5H, SUPT6H, SUPT7L, SUPV3L1, SURF1, SURF2, SURF4, SURF6, SUSD1, SUSD2, SUSD3, SUSD4, SUSD5, SUSD6, SUV39H1, SUV39H2,
SUZ12, SV2A, SVBP, SVIL, SVIP, SWAP70, SWI5, SWT1, SYAP1, SYBU, SYCE1L, SYCE2, SYCE3, SYCN, SYCP2, SYCP2L, SYDE1, SYDE2, SYF2, SYK, SYMPK, SYN1, SYN2, SYN3, SYNC,
SYNCRIP, SYNDIG1, SYNE1, SYNE2, SYNE4, SYNGAP1, SYNGR1, SYNGR2, SYNGR3, SYNGR4, SYNJ1, SYNJ2, SYNJ2BP, SYNJ2BP-COX16, SYNM, SYNPR, SYNRG, SYP, SYPL1, SYPL2, SYS1, SYS1-DBNDD2, SYT1, SYT10, SYT11,
SYT12, SYT13, SYT14, SYT16, SYT17, SYT2, SYT3, SYT4, SYT5, SYT6, SYT7, SYT9, SYTL1, SYTL2, SYTL4, SYVN1, SZRD1, SZT2, TAB1, TAB2, TAB3, TAC1, TAC3, TACC1, TACC2,
TACC3, TACO1, TACR2, TADA1, TADA2B, TADA3, TAF1, TAF10, TAF11, TAF12, TAF13, TAF15, TAF1A, TAF1B, TAF1C, TAF1D, TAF2, TAF3, TAF4, TAF4B, TAF5, TAF5L, TAF6, TAF6L, TAF7,
TAF8, TAF9, TAF9B, TAFA2, TAFA4, TAFA5, TAFAZZIN, TAGLN, TAGLN2, TAGLN3, TAL1, TALDO1, TAMALIN, TAMM41, TANC1, TANGO2, TANGO6, TANK, TAOK1, TAOK2, TAOK3, TAP1, TAP2, TAPBP, TAPBPL,
TAPT1, TARBP1, TARBP2, TARDBP, TARS1, TARS2, TARS3, TAS1R1, TAS1R3, TAS2R14, TASOR, TASOR2, TASP1, TATDN1, TATDN2, TATDN3, TAX1BP1, TAX1BP3, TBC1D1, TBC1D10A, TBC1D10B, TBC1D10C, TBC1D12, TBC1D13, TBC1D14,
TBC1D15, TBC1D16, TBC1D17, TBC1D19, TBC1D2, TBC1D20, TBC1D22A, TBC1D22B, TBC1D23, TBC1D24, TBC1D25, TBC1D2B, TBC1D30, TBC1D31, TBC1D32, TBC1D4, TBC1D5, TBC1D7, TBC1D8, TBC1D8B, TBC1D9, TBC1D9B, TBCA, TBCB, TBCC,
TBCCD1, TBCD, TBCE, TBCEL, TBCK, TBK1, TBKBP1, TBL1X, TBL1XR1, TBL1Y, TBL2, TBL3, TBP, TBPL1, TBX1, TBX18, TBX19, TBX2, TBX20, TBX3, TBX6, TBXA2R, TBXAS1, TC2N, TCAF1,
TCAF2C, TCAIM, TCEA1, TCEA2, TCEAL1, TCEAL3, TCEAL4, TCEAL8, TCEANC, TCEANC2, TCERG1, TCERG1L, TCF12, TCF15, TCF19, TCF20, TCF24, TCF25, TCF3, TCF4, TCF7, TCF7L1, TCF7L2, TCFL5, TCHP,
TCIM, TCIRG1, TCN2, TCOF1, TCP1, TCP10L, TCP11L1, TCP11L2, TCTA, TCTN1, TCTN2, TCTN3, TDG, TDH, TDP1, TDP2, TDRD10, TDRD15, TDRD3, TDRD5, TDRD7, TDRD9, TDRKH, TDRP, TEAD1,
TEAD2, TEAD3, TEAD4, TEC, TECPR1, TECPR2, TECR, TEDC1, TEDC2, TEF, TEFM, TEK, TELO2, TEN1, TENM2, TENM3, TENM4, TENT2, TENT4A, TENT4B, TENT5A, TENT5B, TENT5C, TENT5D, TEP1,
TEPSIN, TERF1, TERF2, TERF2IP, TERT, TES, TESC, TESK1, TESK2, TESMIN, TESPA1, TET1, TET2, TET3, TEX10, TEX14, TEX19, TEX2, TEX22, TEX261, TEX264, TEX30, TEX38, TEX56P, TEX9,
TFAM, TFAP2A, TFAP2C, TFAP2E, TFAP4, TFB1M, TFB2M, TFCP2, TFCP2L1, TFDP1, TFDP2, TFE3, TFEB, TFG, TFIP11, TFPI, TFPI2, TFPT, TFR2, TFRC, TGDS, TGFA, TGFB1, TGFB1I1, TGFB2,
TGFB3, TGFBI, TGFBR1, TGFBR2, TGFBR3, TGFBR3L, TGFBRAP1, TGIF1, TGIF2, TGIF2-RAB5IF, TGM2, TGOLN2, TGS1, THADA, THAP1, THAP10, THAP11, THAP12, THAP2, THAP3, THAP4, THAP5, THAP6, THAP7, THAP8,
THAP9, THBS1, THBS2, THBS3, THBS4, THEM4, THEM6, THEMIS2, THG1L, THNSL1, THNSL2, THOC1, THOC2, THOC3, THOC5, THOC6, THOC7, THOP1, THPO, THRA, THRAP3, THRB, THSD4, THTPA, THUMPD1,
THUMPD2, THUMPD3, THY1, THYN1, TIA1, TIAL1, TIAM1, TIAM2, TICAM1, TICAM2, TICRR, TIFA, TIGAR, TIGD1, TIGD2, TIGD3, TIGD4, TIGD5, TIGD6, TIGD7, TIMCC, TIMELESS, TIMM10, TIMM10B, TIMM13,
TIMM17A, TIMM17B, TIMM21, TIMM22, TIMM23, TIMM23B, TIMM29, TIMM44, TIMM50, TIMM8A, TIMM8B, TIMM9, TIMMDC1, TIMP1, TIMP2, TIMP3, TINCR, TINF2, TIPARP, TIPE1, TIPE2, TIPIN, TIPRL, TIRAP, TJAP1,
TJP1, TJP2, TJP3, TK1, TK2, TKFC, TKT, TLCD1, TLCD2, TLCD3A, TLCD3B, TLCD4, TLCD4-RWDD3, TLCD5, TLDC2, TLE1, TLE2, TLE3, TLE4, TLE5, TLE6, TLK1, TLK2, TLL1, TLL2,
TLN1, TLN2, TLNRD1, TLR1, TLR5, TLR6, TLX1, TLX3, TM2D1, TM2D2, TM2D3, TM6SF1, TM6SF2, TM7SF2, TM7SF3, TM9SF1, TM9SF2, TM9SF3, TM9SF4, TMA16, TMA7, TMBIM1, TMBIM4, TMBIM6, TMC1,
TMC4, TMC5, TMC6, TMC7, TMC8, TMCC1, TMCC2, TMCC3, TMCO1, TMCO4, TMCO6, TMED1, TMED10, TMED2, TMED3, TMED4, TMED5, TMED7, TMED8, TMED9, TMEFF1, TMEFF2, TMEM100, TMEM101, TMEM102,
TMEM105, TMEM106A, TMEM106B, TMEM106C, TMEM107, TMEM108, TMEM109, TMEM11, TMEM116, TMEM117, TMEM120A, TMEM120B, TMEM121, TMEM121B, TMEM123, TMEM125, TMEM126A, TMEM126B, TMEM127, TMEM128, TMEM129, TMEM130, TMEM131, TMEM131L, TMEM132A,
TMEM132B, TMEM132D, TMEM134, TMEM135, TMEM138, TMEM140, TMEM141, TMEM143, TMEM144, TMEM145, TMEM147, TMEM14A, TMEM14B, TMEM14C, TMEM150A, TMEM150B, TMEM156, TMEM158, TMEM160, TMEM161A, TMEM161B, TMEM164, TMEM165, TMEM167A, TMEM167B,
TMEM168, TMEM169, TMEM17, TMEM170A, TMEM170B, TMEM171, TMEM175, TMEM177, TMEM178A, TMEM178B, TMEM179, TMEM179B, TMEM18, TMEM182, TMEM183A, TMEM184A, TMEM184B, TMEM184C, TMEM185A, TMEM185B, TMEM186, TMEM187, TMEM191C, TMEM192, TMEM196,
TMEM198, TMEM200A, TMEM200B, TMEM201, TMEM203, TMEM205, TMEM208, TMEM209, TMEM214, TMEM216, TMEM217, TMEM218, TMEM219, TMEM220, TMEM221, TMEM222, TMEM223, TMEM229B, TMEM230, TMEM231, TMEM232, TMEM233, TMEM234, TMEM235, TMEM237,
TMEM238, TMEM238L, TMEM240, TMEM242, TMEM243, TMEM245, TMEM247, TMEM248, TMEM25, TMEM250, TMEM253, TMEM254, TMEM255B, TMEM256, TMEM256-PLSCR3, TMEM258, TMEM259, TMEM26, TMEM260, TMEM263, TMEM267, TMEM268, TMEM272, TMEM273, TMEM275,
TMEM33, TMEM35B, TMEM37, TMEM38A, TMEM38B, TMEM39A, TMEM39B, TMEM41A, TMEM41B, TMEM42, TMEM43, TMEM44, TMEM45A, TMEM45B, TMEM47, TMEM50A, TMEM50B, TMEM51, TMEM52, TMEM52B, TMEM53, TMEM54, TMEM59, TMEM60, TMEM61,
TMEM62, TMEM63A, TMEM63B, TMEM63C, TMEM64, TMEM65, TMEM67, TMEM68, TMEM69, TMEM70, TMEM74, TMEM74B, TMEM79, TMEM80, TMEM86A, TMEM87A, TMEM87B, TMEM8B, TMEM9, TMEM91, TMEM92, TMEM94, TMEM97, TMEM98, TMEM9B,
TMF1, TMLHE, TMOD1, TMOD2, TMOD3, TMPO, TMPPE, TMPRSS12, TMPRSS3, TMPRSS4, TMSB10, TMSB15A, TMSB15B, TMSB4X, TMT1A, TMTC1, TMTC2, TMTC3, TMTC4, TMUB1, TMUB2, TMX1, TMX2, TMX3, TMX4,
TNC, TNFAIP1, TNFAIP2, TNFAIP3, TNFAIP8, TNFRSF10A, TNFRSF10B, TNFRSF10C, TNFRSF10D, TNFRSF11A, TNFRSF11B, TNFRSF12A, TNFRSF13C, TNFRSF14, TNFRSF17, TNFRSF18, TNFRSF19, TNFRSF1A, TNFRSF1B, TNFRSF21, TNFRSF8, TNFSF10, TNFSF12, TNFSF13, TNFSF13B,
TNFSF9, TNIK, TNIP1, TNIP2, TNK1, TNK2, TNKS, TNKS2, TNN, TNNC2, TNNI3, TNNI3K, TNNT1, TNNT2, TNPO1, TNPO2, TNPO3, TNRC18, TNRC6A, TNRC6B, TNRC6C, TNS1, TNS2, TNS3, TNXB,
TOB1, TOB2, TOE1, TOGARAM1, TOLLIP, TOM1, TOM1L1, TOMM20, TOMM20L, TOMM22, TOMM34, TOMM40, TOMM40L, TOMM5, TOMM6, TOMM7, TOMM70, TONSL, TOP1, TOP1MT, TOP2A, TOP2B, TOP3A, TOP3B, TOP6BL,
TOPBP1, TOPORS, TOR1A, TOR1AIP1, TOR1AIP2, TOR1B, TOR2A, TOR3A, TOR4A, TOX, TOX2, TOX4, TP53, TP53BP1, TP53BP2, TP53I11, TP53I13, TP53I3, TP53INP1, TP53INP2, TP53RK, TP53TG5, TP73, TPBG, TPBGL,
TPCN1, TPCN2, TPD52, TPD52L1, TPD52L2, TPGS1, TPGS2, TPH2, TPI1, TPK1, TPM1, TPM2, TPM3, TPM4, TPMT, TPP1, TPP2, TPPP, TPPP3, TPR, TPRA1, TPRG1L, TPRKB, TPRN, TPST1,
TPST2, TPT1, TPX2, TRA2A, TRA2B, TRABD, TRABD2B, TRAC, TRADD, TRAF1, TRAF2, TRAF3, TRAF3IP2, TRAF4, TRAF5, TRAF6, TRAF7, TRAFD1, TRAIP, TRAJ4, TRAJ9, TRAK1, TRAK2, TRAM1, TRAM1L1,
TRAM2, TRANK1, TRAP1, TRAPPC1, TRAPPC10, TRAPPC11, TRAPPC12, TRAPPC13, TRAPPC14, TRAPPC2, TRAPPC2B, TRAPPC2L, TRAPPC3, TRAPPC4, TRAPPC5, TRAPPC6A, TRAPPC6B, TRAPPC8, TRAPPC9, TRAV10, TRBJ2-1, TRBJ2-2, TRBJ2-2P, TRBJ2-3, TRBJ2-4,
TRBJ2-5, TRBJ2-6, TRBJ2-7, TRBV20-1, TRBV7-6, TRDMT1, TRERF1, TREX1, TREX2, TRIAP1, TRIB1, TRIB2, TRIB3, TRIM11, TRIM13, TRIM14, TRIM16, TRIM16L, TRIM2, TRIM21, TRIM23, TRIM24, TRIM25, TRIM26, TRIM27,
TRIM28, TRIM3, TRIM32, TRIM33, TRIM34, TRIM35, TRIM36, TRIM37, TRIM38, TRIM39, TRIM4, TRIM41, TRIM44, TRIM45, TRIM46, TRIM47, TRIM5, TRIM52, TRIM56, TRIM58, TRIM59, TRIM6, TRIM6-TRIM34, TRIM62, TRIM65,
TRIM66, TRIM68, TRIM69, TRIM7, TRIM8, TRIM9, TRIO, TRIOBP, TRIP10, TRIP11, TRIP12, TRIP13, TRIP4, TRIP6, TRIQK, TRIR, TRIT1, TRMO, TRMT1, TRMT10A, TRMT10B, TRMT10C, TRMT11, TRMT112, TRMT13,
TRMT1L, TRMT2A, TRMT2B, TRMT44, TRMT5, TRMT6, TRMT61A, TRMT61B, TRMT9B, TRMU, TRNAU1AP, TRNP1, TRNT1, TRO, TROAP, TRPC1, TRPC3, TRPC4, TRPC4AP, TRPM2, TRPM3, TRPM4, TRPM6, TRPM7, TRPS1,
TRPT1, TRPV3, TRPV4, TRRAP, TRUB1, TRUB2, TSACC, TSC1, TSC2, TSC22D1, TSC22D2, TSC22D3, TSC22D4, TSEN15, TSEN2, TSEN34, TSEN54, TSFM, TSG101, TSGA10, TSHZ1, TSHZ2, TSHZ3, TSKU, TSLIG1,
TSLIG2, TSLIG3A, TSLIG3B, TSLIG3C, TSN, TSNARE1, TSNAX, TSNAX-DISC1, TSNAXIP1, TSPAN10, TSPAN11, TSPAN12, TSPAN13, TSPAN14, TSPAN15, TSPAN17, TSPAN18, TSPAN19, TSPAN2, TSPAN3, TSPAN31, TSPAN32, TSPAN33, TSPAN4, TSPAN5,
TSPAN6, TSPAN7, TSPAN9, TSPO, TSPYL1, TSPYL2, TSPYL4, TSPYL5, TSPYL6, TSR1, TSR2, TSR3, TSSC4, TSSK3, TSSK6, TST, TSTD1, TSTD2, TSTD3P, TTBK1, TTBK2, TTC12, TTC13, TTC14, TTC16,
TTC17, TTC19, TTC21A, TTC21B, TTC22, TTC23, TTC23L, TTC27, TTC28, TTC29, TTC3, TTC31, TTC32, TTC33, TTC38, TTC39A, TTC39B, TTC39C, TTC4, TTC5, TTC6, TTC7A, TTC8, TTC9, TTC9C,
TTF1, TTF2, TTI1, TTI2, TTK, TTL, TTLL1, TTLL11, TTLL12, TTLL13, TTLL3, TTLL4, TTLL5, TTLL6, TTLL7, TTLL9, TTN, TTPA, TTPAL, TTYH1, TTYH2, TTYH3, TUB, TUBA1A, TUBA1B,
TUBA1C, TUBA4A, TUBA4B, TUBAL3, TUBB, TUBB1, TUBB2A, TUBB2B, TUBB3, TUBB4A, TUBB4B, TUBB6, TUBD1, TUBE1, TUBG1, TUBG2, TUBGCP2, TUBGCP3, TUBGCP4, TUBGCP5, TUBGCP6, TUFM, TUFT1, TULP2, TULP3,
TULP4, TUNAR, TUSC1, TUSC2, TUSC3, TUT1, TUT4, TUT7, TVP23A, TVP23B, TVP23C, TWF1, TWF2, TWIST1, TWIST2, TWNK, TWSG1, TXLNA, TXLNG, TXN, TXN2, TXNDC11, TXNDC12, TXNDC15, TXNDC16,
TXNDC17, TXNDC2, TXNDC5, TXNDC9, TXNIP, TXNL1, TXNL4A, TXNL4B, TXNRD1, TXNRD2, TXNRD3, TYK2, TYMP, TYMS, TYRO3, TYROBP, TYSND1, TYW1, TYW1B, TYW2, TYW3, TYW5, TZMP1, U2AF1L4, U2AF2,
U2SURP, UACA, UAP1, UAP1L1, UBA1, UBA2, UBA3, UBA5, UBA52, UBA6, UBA7, UBAC1, UBAC2, UBALD1, UBALD2, UBAP1, UBAP1L, UBAP2, UBAP2L, UBASH3A, UBASH3B, UBB, UBC, UBE2A, UBE2B,
UBE2C, UBE2D1, UBE2D2, UBE2D3, UBE2D4, UBE2E1, UBE2E2, UBE2E3, UBE2F, UBE2F-SCLY, UBE2G1, UBE2G2, UBE2H, UBE2I, UBE2J1, UBE2J2, UBE2K, UBE2L5, UBE2L6, UBE2M, UBE2N, UBE2O, UBE2Q1, UBE2Q2, UBE2Q2P16,
UBE2R2, UBE2S, UBE2T, UBE2V1, UBE2V2, UBE2W, UBE2Z, UBE3A, UBE3B, UBE3C, UBE3D, UBE4A, UBE4B, UBFD1, UBIAD1, UBL4A, UBL5, UBL7, UBLCP1, UBN1, UBN2, UBOX5, UBP1, UBQLN1, UBQLN2,
UBQLN4, UBR1, UBR2, UBR3, UBR4, UBR5, UBR7, UBTD1, UBTD2, UBTF, UBXN1, UBXN10, UBXN11, UBXN2A, UBXN2B, UBXN4, UBXN6, UBXN7, UBXN8, UCHL1, UCHL3, UCHL5, UCK1, UCK2, UCKL1,
UCP1, UCP2, UCP3, UEVLD, UFC1, UFD1, UFL1, UFM1, UFSP1, UFSP2, UGCG, UGDH, UGGT1, UGGT2, UGP2, UGT3A1, UGT3A2, UGT8, UHMK1, UHRF1, UHRF2, UIMC1, ULBP1, ULBP2, ULBP3,
ULK1, ULK2, ULK3, ULK4, UMAD1, UMPS, UNC119, UNC119B, UNC13A, UNC13B, UNC13D, UNC45A, UNC50, UNC5A, UNC5B, UNC5D, UNC79, UNC80, UNC93B1, UNG, UNK, UNKL, UPF1, UPF2, UPF3A,
UPF3B, UPK2, UPK3BL1, UPP1, UPP2, UPRT, UQCC1, UQCC2, UQCC3, UQCC4, UQCC5, UQCC6, UQCR10, UQCR11, UQCRB, UQCRC1, UQCRC2, UQCRFS1, UQCRH, UQCRQ, URB1, URB2, URGCP, URGCP-MRPS24, URI1,
URM1, UROD, UROS, USB1, USE1, USF1, USF2, USF3, USH1C, USH1G, USHBP1, USO1, USP1, USP10, USP11, USP12, USP13, USP14, USP15, USP16, USP18, USP19, USP2, USP20, USP21,
USP22, USP24, USP25, USP27X, USP28, USP3, USP30, USP31, USP32, USP33, USP34, USP35, USP36, USP37, USP38, USP39, USP4, USP40, USP41P, USP42, USP43, USP44, USP45, USP46, USP47,
USP48, USP49, USP5, USP51, USP53, USP54, USP6NL, USP7, USP8, USP9X, USPL1, UST, UTP11, UTP14A, UTP15, UTP18, UTP20, UTP23, UTP25, UTP3, UTP4, UTP6, UTRN, UTS2B, UTY,
UVRAG, UVSSA, UXS1, UXT, VAC14, VAMP1, VAMP2, VAMP3, VAMP4, VAMP7, VAMP8, VANGL1, VANGL2, VAPA, VAPB, VARS1, VARS2, VASH1, VASH2, VASN, VASP, VAT1, VAV1, VAV2, VAV3,
VAX2, VBP1, VCF1, VCF2, VCL, VCP, VCPIP1, VCPKMT, VDAC1, VDAC2, VDAC3, VDR, VEGFA, VEGFB, VEPH1, VEZF1, VEZT, VGLL4, VHL, VILL, VIM, VIPAS39, VIPR1, VIPR2, VIRMA,
VKORC1, VKORC1L1, VLDLR, VMA12, VMA21, VMA22, VMAC, VMP1, VOPP1, VPS11, VPS13B, VPS13C, VPS13D, VPS16, VPS18, VPS25, VPS26A, VPS26B, VPS26C, VPS28, VPS29, VPS33A, VPS33B, VPS35, VPS35L,
VPS36, VPS37A, VPS37B, VPS37C, VPS37D, VPS39, VPS41, VPS45, VPS4A, VPS4B, VPS50, VPS51, VPS52, VPS53, VPS54, VPS72, VPS8, VPS9D1, VRK1, VRK2, VRK3, VRTN, VSIG10, VSIG10L, VSIG8,
VSIR, VSNL1, VSTM2A, VSTM2L, VSTM4, VSTM5, VTA1, VTI1A, VTI1B, VTN, VWA1, VWA5A, VWA5B1, VWA7, VWA8, VWCE, VWDE, WAC, WAPL, WARS1, WARS2, WAS, WASF1, WASF2, WASF3,
WASHC2A, WASHC2C, WASHC3, WASHC4, WASHC5, WASL, WBP1, WBP11, WBP1L, WBP2, WBP2NL, WBP4, WDCP, WDFY2, WDFY3, WDHD1, WDPCP, WDR1, WDR11, WDR12, WDR13, WDR17, WDR18, WDR19, WDR20,
WDR24, WDR25, WDR26, WDR27, WDR3, WDR31, WDR33, WDR35, WDR36, WDR37, WDR38, WDR4, WDR41, WDR43, WDR44, WDR45, WDR45B, WDR46, WDR47, WDR48, WDR5, WDR53, WDR54, WDR55, WDR59,
WDR5B, WDR6, WDR62, WDR64, WDR7, WDR70, WDR73, WDR74, WDR75, WDR76, WDR77, WDR81, WDR82, WDR83, WDR83OS, WDR86, WDR87, WDR89, WDR90, WDR91, WDR93, WDSUB1, WDTC1, WEE1, WFDC1,
WFDC2, WFDC3, WFS1, WHAMM, WHR1, WHRN, WIPF1, WIPF2, WIPF3, WIPI1, WIPI2, WIZ, WLS, WNK1, WNK2, WNK3, WNK4, WNT10A, WNT10B, WNT11, WNT16, WNT2B, WNT3, WNT4, WNT5B,
WNT9A, WNT9B, WRAP53, WRAP73, WRN, WRNIP1, WSB1, WSB2, WSCD1, WSCD2, WT1, WTAP, WTIP, WWC1, WWC2, WWC3, WWOX, WWP1, WWP2, WWTR1, XAB2, XAF1, XBP1, XIAP, XK,
XKR4, XKR5, XKR6, XKR9, XKRX, XPA, XPC, XPNPEP1, XPNPEP3, XPO1, XPO4, XPO5, XPO6, XPO7, XPOT, XPR1, XRCC1, XRCC2, XRCC3, XRCC4, XRCC5, XRCC6, XRN1, XRN2, XRRA1,
XTBD1, XXYLT1, XYLB, XYLT1, XYLT2, YAE1, YAF2, YAP1, YARS1, YARS2, YBEY, YBX1, YBX2, YBX3, YDJC, YEATS2, YEATS4, YES1, YIF1A, YIF1B, YIPF1, YIPF2, YIPF3, YIPF4, YIPF5,
YIPF6, YIPF7, YJU2, YJU2B, YKT6, YLPM1, YME1L1, YOD1, YPEL1, YPEL2, YPEL3, YPEL5, YRDC, YTHDC1, YTHDC2, YTHDF1, YTHDF2, YTHDF3, YWHAB, YWHAE, YWHAG, YWHAH, YWHAQ, YWHAZ, YY1,
YY1AP1, ZACN, ZAR1, ZAR1L, ZBBX, ZBED1, ZBED11, ZBED3, ZBED4, ZBED5, ZBED6, ZBED8, ZBED8L, ZBTB1, ZBTB10, ZBTB11, ZBTB12, ZBTB14, ZBTB16, ZBTB17, ZBTB18, ZBTB2, ZBTB20, ZBTB21, ZBTB22,
ZBTB24, ZBTB25, ZBTB26, ZBTB3, ZBTB34, ZBTB35, ZBTB37, ZBTB38, ZBTB39, ZBTB4, ZBTB40, ZBTB41, ZBTB42, ZBTB43, ZBTB44, ZBTB45, ZBTB46, ZBTB47, ZBTB48, ZBTB49, ZBTB5, ZBTB6, ZBTB7A, ZBTB7B, ZBTB7C,
ZBTB8A, ZBTB8B, ZBTB9, ZC2HC1A, ZC2HC1C, ZC3H10, ZC3H11A, ZC3H11D, ZC3H12A, ZC3H12C, ZC3H12D, ZC3H13, ZC3H14, ZC3H15, ZC3H18, ZC3H3, ZC3H4, ZC3H6, ZC3H7A, ZC3H7B, ZC3H8, ZC3HAV1, ZC3HAV1L, ZC3HC1, ZC4H2,
ZCCHC10, ZCCHC14, ZCCHC17, ZCCHC18, ZCCHC2, ZCCHC24, ZCCHC4, ZCCHC7, ZCCHC8, ZCCHC9, ZCRB1, ZCWPW1, ZCWPW2, ZDBF2, ZDHHC1, ZDHHC12, ZDHHC13, ZDHHC14, ZDHHC15, ZDHHC16, ZDHHC17, ZDHHC18, ZDHHC2, ZDHHC20, ZDHHC21,
ZDHHC22, ZDHHC23, ZDHHC24, ZDHHC3, ZDHHC4, ZDHHC5, ZDHHC6, ZDHHC7, ZDHHC8, ZDHHC9, ZEB1, ZEB2, ZER1, ZFAND1, ZFAND2A, ZFAND2B, ZFAND3, ZFAND4, ZFAND5, ZFAND6, ZFAT, ZFC3H1, ZFHX2, ZFP1, ZFP14,
ZFP2, ZFP28, ZFP30, ZFP36, ZFP36L1, ZFP36L2, ZFP37, ZFP41, ZFP42, ZFP62, ZFP64, ZFP69, ZFP69B, ZFP82, ZFP90, ZFP91, ZFP91-CNTF, ZFPL1, ZFPM1, ZFPM2, ZFR, ZFR2, ZFTA, ZFTRAF1, ZFX,
ZFY, ZFYVE1, ZFYVE16, ZFYVE19, ZFYVE21, ZFYVE26, ZFYVE27, ZFYVE28, ZFYVE9, ZGPAT, ZGRF1, ZHX1, ZHX1-C8orf76, ZHX3, ZIC1, ZIC2, ZIC3, ZIC4, ZIK1, ZKSCAN1, ZKSCAN2, ZKSCAN3, ZKSCAN4, ZKSCAN5, ZKSCAN7,
ZKSCAN8, ZMAT1, ZMAT2, ZMAT3, ZMAT4, ZMAT5, ZMIZ1, ZMIZ2, ZMPSTE24, ZMYM1, ZMYM2, ZMYM3, ZMYM4, ZMYM5, ZMYM6, ZMYND11, ZMYND12, ZMYND15, ZMYND19, ZMYND8, ZNF10, ZNF100, ZNF101, ZNF106, ZNF107,
ZNF112, ZNF114, ZNF117, ZNF12, ZNF121, ZNF132, ZNF133, ZNF135, ZNF136, ZNF138, ZNF14, ZNF140, ZNF141, ZNF142, ZNF143, ZNF146, ZNF148, ZNF155, ZNF16, ZNF160, ZNF165, ZNF169, ZNF17, ZNF174, ZNF175,
ZNF177, ZNF18, ZNF180, ZNF181, ZNF182, ZNF184, ZNF185, ZNF189, ZNF19, ZNF195, ZNF197, ZNF2, ZNF20, ZNF200, ZNF202, ZNF205, ZNF207, ZNF211, ZNF212, ZNF213, ZNF214, ZNF215, ZNF217, ZNF219, ZNF221,
ZNF222, ZNF223, ZNF224, ZNF225, ZNF226, ZNF227, ZNF229, ZNF23, ZNF230, ZNF232, ZNF233, ZNF234, ZNF235, ZNF236, ZNF239, ZNF24, ZNF248, ZNF25, ZNF250, ZNF251, ZNF253, ZNF254, ZNF256, ZNF257, ZNF26,
ZNF260, ZNF263, ZNF264, ZNF266, ZNF267, ZNF268, ZNF273, ZNF274, ZNF275, ZNF276, ZNF277, ZNF28, ZNF280A, ZNF280B, ZNF280C, ZNF280D, ZNF281, ZNF282, ZNF283, ZNF284, ZNF285, ZNF286A, ZNF286B, ZNF287, ZNF292,
ZNF3, ZNF30, ZNF300, ZNF302, ZNF304, ZNF311, ZNF316, ZNF317, ZNF318, ZNF319, ZNF32, ZNF320, ZNF321P, ZNF322, ZNF324, ZNF324B, ZNF326, ZNF329, ZNF331, ZNF333, ZNF334, ZNF335, ZNF337, ZNF33A, ZNF33B,
ZNF34, ZNF341, ZNF343, ZNF345, ZNF346, ZNF347, ZNF35, ZNF350, ZNF354A, ZNF354B, ZNF354C, ZNF358, ZNF362, ZNF365, ZNF367, ZNF37A, ZNF382, ZNF383, ZNF384, ZNF385A, ZNF385B, ZNF385D, ZNF391, ZNF394, ZNF395,
ZNF396, ZNF397, ZNF398, ZNF404, ZNF407, ZNF408, ZNF41, ZNF410, ZNF414, ZNF415, ZNF417, ZNF418, ZNF419, ZNF420, ZNF425, ZNF426, ZNF428, ZNF429, ZNF43, ZNF430, ZNF431, ZNF432, ZNF433, ZNF436, ZNF438,
ZNF44, ZNF440, ZNF441, ZNF442, ZNF443, ZNF444, ZNF445, ZNF446, ZNF449, ZNF45, ZNF451, ZNF454, ZNF460, ZNF461, ZNF467, ZNF468, ZNF470, ZNF471, ZNF473, ZNF48, ZNF480, ZNF483, ZNF484, ZNF485, ZNF486,
ZNF487, ZNF488, ZNF490, ZNF491, ZNF492, ZNF493, ZNF496, ZNF497, ZNF500, ZNF501, ZNF502, ZNF506, ZNF507, ZNF510, ZNF511, ZNF511-PRAP1, ZNF512, ZNF512B, ZNF513, ZNF514, ZNF516, ZNF517, ZNF518A, ZNF518B, ZNF519,
ZNF521, ZNF524, ZNF525, ZNF526, ZNF527, ZNF528, ZNF529, ZNF530, ZNF532, ZNF534, ZNF540, ZNF543, ZNF544, ZNF546, ZNF547, ZNF548, ZNF549, ZNF550, ZNF551, ZNF552, ZNF554, ZNF555, ZNF556, ZNF557, ZNF558,
ZNF559, ZNF560, ZNF561, ZNF562, ZNF563, ZNF564, ZNF565, ZNF566, ZNF567, ZNF568, ZNF569, ZNF57, ZNF570, ZNF571, ZNF573, ZNF574, ZNF575, ZNF576, ZNF577, ZNF578, ZNF579, ZNF580, ZNF581, ZNF582, ZNF583,
ZNF584, ZNF585A, ZNF585B, ZNF586, ZNF587, ZNF587B, ZNF589, ZNF592, ZNF593, ZNF594, ZNF595, ZNF596, ZNF597, ZNF598, ZNF599, ZNF600, ZNF605, ZNF606, ZNF607, ZNF608, ZNF609, ZNF610, ZNF611, ZNF613, ZNF614,
ZNF615, ZNF616, ZNF618, ZNF619, ZNF620, ZNF621, ZNF622, ZNF623, ZNF625, ZNF625-ZNF20, ZNF626, ZNF627, ZNF628, ZNF629, ZNF630, ZNF638, ZNF639, ZNF641, ZNF644, ZNF646, ZNF649, ZNF652, ZNF653, ZNF654, ZNF655,
ZNF658, ZNF66, ZNF660, ZNF662, ZNF664, ZNF665, ZNF667, ZNF668, ZNF669, ZNF670, ZNF670-ZNF695, ZNF671, ZNF672, ZNF674, ZNF675, ZNF677, ZNF678, ZNF679, ZNF680, ZNF681, ZNF682, ZNF684, ZNF687, ZNF688, ZNF689,
ZNF69, ZNF691, ZNF692, ZNF695, ZNF696, ZNF697, ZNF699, ZNF7, ZNF70, ZNF700, ZNF701, ZNF703, ZNF704, ZNF706, ZNF707, ZNF708, ZNF709, ZNF71, ZNF710, ZNF711, ZNF713, ZNF714, ZNF717, ZNF718, ZNF721,
ZNF724, ZNF726, ZNF730, ZNF732, ZNF736, ZNF737, ZNF738, ZNF74, ZNF740, ZNF746, ZNF747, ZNF749, ZNF75A, ZNF75D, ZNF76, ZNF761, ZNF763, ZNF764, ZNF765, ZNF766, ZNF768, ZNF77, ZNF770, ZNF771, ZNF772,
ZNF773, ZNF774, ZNF775, ZNF776, ZNF778, ZNF780A, ZNF780B, ZNF781, ZNF782, ZNF783, ZNF784, ZNF785, ZNF786, ZNF787, ZNF788P, ZNF789, ZNF79, ZNF790, ZNF791, ZNF792, ZNF793, ZNF799, ZNF8, ZNF800, ZNF804B,
ZNF805, ZNF808, ZNF81, ZNF813, ZNF814, ZNF816, ZNF821, ZNF823, ZNF827, ZNF829, ZNF83, ZNF830, ZNF836, ZNF837, ZNF839, ZNF84, ZNF841, ZNF843, ZNF844, ZNF845, ZNF846, ZNF85, ZNF850, ZNF852, ZNF853,
ZNF860, ZNF862, ZNF865, ZNF875, ZNF878, ZNF879, ZNF880, ZNF891, ZNF90, ZNF91, ZNF92, ZNF93, ZNFX1, ZNG1B, ZNG1C, ZNG1E, ZNHIT1, ZNHIT2, ZNHIT3, ZNHIT6, ZNRD2, ZNRF1, ZNRF2, ZNRF3, ZP3,
ZPBP, ZPR1, ZRANB2, ZRANB3, ZRSR2, ZSCAN1, ZSCAN10, ZSCAN12, ZSCAN16, ZSCAN18, ZSCAN2, ZSCAN20, ZSCAN21, ZSCAN22, ZSCAN23, ZSCAN25, ZSCAN26, ZSCAN29, ZSCAN30, ZSCAN31, ZSCAN32, ZSCAN5A, ZSCAN9, ZSWIM1, ZSWIM2,
ZSWIM3, ZSWIM4, ZSWIM5, ZSWIM6, ZSWIM7, ZSWIM8, ZSWIM9, ZW10, ZWILCH, ZWINT, ZXDC, ZYG11A, ZYG11B, ZYX, ZZEF1, ZZZ3
